Organism: Xenopus laevis
Source: Gene Ontology annotations
Aspect: biological process
Evidence codes: ISS sequence or structural similarity

Genes annotated directly (1):
- olfm1.S (olfactomedin 1 S homeolog): acts upstream of or within, ISS

GO term: atrioventricular valve formation
The developmental process pertaining to the initial formation of the atrioventricular valve from unspecified parts. This process begins with the specific processes that contribute to the appearance of the discrete structure and ends when the structural rudiment is recognizable.
Identifier: GO:0003190
Synonyms: AV valve formation
Parent terms: is a heart valve formation; part of atrioventricular valve morphogenesis
